Organism: Homo sapiens
Source: Human Phenotype Ontology gene annotations

Genes with this phenotype in their diseases (1):
- TFG (trafficking from ER to golgi regulator): Hereditary motor and sensory neuropathy, Okinawa type (ORPHA:90117, very frequent)

Further genes annotated to more specific terms (44):
- ALS2 (alsin Rho guanine nucleotide exchange factor ALS2)
- ATL1 (atlastin GTPase 1)
- ATL3 (atlastin GTPase 3)
- ATXN1 (ataxin 1)
- BAG3 (BAG cochaperone 3)
- BSCL2 (BSCL2 lipid droplet biogenesis associated, seipin)
- CADM3 (cell adhesion molecule 3)
- CCT5 (chaperonin containing TCP1 subunit 5)
- COX18 (cytochrome c oxidase assembly factor COX18)
- DARS2 (aspartyl-tRNA synthetase 2, mitochondrial)
- DHX16 (DEAH-box helicase 16)
- DNAJB6 (DnaJ heat shock protein family (Hsp40) member B6)
- EMILIN1 (elastin microfibril interfacer 1)
- FDXR (ferredoxin reductase)
- FXN (frataxin)
- GDAP1 (ganglioside induced differentiation associated protein 1)
- HK1 (hexokinase 1)
- HSPB8 (heat shock protein family B (small) member 8)
- KARS1 (lysyl-tRNA synthetase 1)
- LITAF (lipopolysaccharide induced TNF factor)
- LMNA (lamin A/C)
- MORC2 (MORC family CW-type zinc finger 2)
- MPV17 (mitochondrial inner membrane protein MPV17)
- NDRG1 (N-myc downstream regulated 1)
- NEFL (neurofilament light chain)
- PMP2 (peripheral myelin protein 2)
- RAB7A (RAB7A, member RAS oncogene family)
- RFC1 (replication factor C subunit 1)
- RNF170 (ring finger protein 170)
- SBF2 (SET binding factor 2)
- SETX (senataxin)
- SIGMAR1 (sigma receptor chaperone 1)
- SORD (sorbitol dehydrogenase)
- SPTAN1 (spectrin alpha, non-erythrocytic 1)
- SPTLC1 (serine palmitoyltransferase long chain base subunit 1)
- SPTLC2 (serine palmitoyltransferase long chain base subunit 2)
- SYT2 (synaptotagmin 2)
- TBCK (TBC1 domain containing kinase)
- TRPV4 (transient receptor potential cation channel subfamily V member 4)
- UBA1 (ubiquitin like modifier activating enzyme 1)
- UNC13A (unc-13 homolog A)
- UQCRC1 (ubiquinol-cytochrome c reductase core protein 1)
- VAMP1 (vesicle associated membrane protein 1)
- VPS13A (vacuolar protein sorting 13 homolog A)

Phenotype: Abnormal peripheral action potential amplitude
An anomaly in the magnitude of the action potential along a peripheral nerve, that is, of the rapid rise and fall of the electrical membrane potential of the nerve.
Identifier: HP:0030179
Parent terms: is a Abnormality of peripheral nerve conduction
Child terms with annotated genes: Decreased amplitude of sensory action potentials (26); Compound muscle action potential amplitude facilitation (1); Decreased compound muscle action potential amplitude (21)
